Organism: Homo sapiens
Source: Enrichr library Rummagene signatures
Set type: gene sets mined from supplementary tables of open-access papers
Resource: https://rummagene.com/

Labelled up (73):
- EPHA5 (EPH receptor A5)
- RGS13 (regulator of G protein signaling 13)
- ELK4 (ETS transcription factor ELK4)
- TLK2 (tousled like kinase 2)
- AADAT (aminoadipate aminotransferase)
- NFIL3 (nuclear factor, interleukin 3 regulated)
- OR2D2 (olfactory receptor family 2 subfamily D member 2)
- TNFSF15 (TNF superfamily member 15)
- ZFHX3 (zinc finger homeobox 3)
- FRMPD4 (FERM and PDZ domain containing 4)
- MYOCD (myocardin)
- DPYS (dihydropyrimidinase)
- NR4A3 (nuclear receptor subfamily 4 group A member 3)
- NLGN3 (neuroligin 3)
- ATP11A (ATPase phospholipid transporting 11A)
- SH3RF1 (SH3 domain containing ring finger 1)
- KRT84 (keratin 84)
- GCC2 (GRIP and coiled-coil domain containing 2)
- CNTLN (centlein)
- SERPINB4 (serpin family B member 4)
- GK5 (glycerol kinase 5)
- TMEM132D (transmembrane protein 132D)
- SLC4A4 (solute carrier family 4 member 4)
- UGT1A7 (UDP glucuronosyltransferase family 1 member A7)
- PALS1 (protein associated with LIN7 1, MAGUK p55 family member)
- SLC8A1 (solute carrier family 8 member A1)
- TAS2R38 (taste 2 receptor member 38)
- NDST4 (N-deacetylase and N-sulfotransferase 4)
- STON1 (stonin 1)
- PPP1R12A (protein phosphatase 1 regulatory subunit 12A)
- GDPD1 (glycerophosphodiester phosphodiesterase domain containing 1)
- MUSK (muscle associated receptor tyrosine kinase)
- UGT1A10 (UDP glucuronosyltransferase family 1 member A10)
- ZFP36 (ZFP36 zinc finger CCCH-type)
- PIKFYVE (phosphoinositide kinase, FYVE-type zinc finger containing)
- PCDHGA2 (protocadherin gamma subfamily A, 2)
- LIG3 (DNA ligase 3)
- SERPINB13 (serpin family B member 13)
- RXFP1 (relaxin family peptide receptor 1)
- HOXA13 (homeobox A13)
- KCNH4 (potassium voltage-gated channel subfamily H member 4)
- PARG (poly(ADP-ribose) glycohydrolase)
- HERC3 (HECT and RLD domain containing E3 ubiquitin protein ligase 3)
- ATP11B (ATPase phospholipid transporting 11B (putative))
- TIPARP (TCDD inducible poly(ADP-ribose) polymerase)
- NEXN (nexilin F-actin binding protein)
- CSMD3 (CUB and Sushi multiple domains 3)
- PLA2G4D (phospholipase A2 group IVD)
- LRRTM3 (leucine rich repeat transmembrane neuronal 3)
- AMPD3 (adenosine monophosphate deaminase 3)
- TMEM35A (transmembrane protein 35A)
- BRCA2 (BRCA2 DNA repair associated)
- PLD5 (phospholipase D family member 5)
- VPS54 (VPS54 subunit of GARP complex)
- RYR2 (ryanodine receptor 2)
- CDH9 (cadherin 9)
- SLC7A13 (solute carrier family 7 member 13)
- UGT1A8 (UDP glucuronosyltransferase family 1 member A8)
- UGT1A9 (UDP glucuronosyltransferase family 1 member A9)
- HTR4 (5-hydroxytryptamine receptor 4)
- DSG4 (desmoglein 4)
- TMTC4 (transmembrane O-mannosyltransferase targeting cadherins 4)
- SERPINB3 (serpin family B member 3)
- STON1-GTF2A1L (STON1-GTF2A1L readthrough)
- ABHD17B (abhydrolase domain containing 17B, depalmitoylase)
- RCAN3 (regulator of calcineurin 3)
- EVX2 (even-skipped homeobox 2)
- PLEKHH1 (pleckstrin homology, MyTH4 and FERM domain containing H1)
- SC5D (sterol-C5-desaturase)
- TMEM263 (transmembrane protein 263)
- DRD1 (dopamine receptor D1)
- NCOA4 (nuclear receptor coactivator 4)
- CXCR2 (C-X-C motif chemokine receptor 2)

Gene list: PMC4590705-13062 2015 86 MOESM1 ESM.xlsx-Gene A - Gene B UP-Unnamed 2
Study: PMC4590705
